Neuron, Kidney
Homo sapiens, CellMarker 2.0

Cell Ontology: CL:0000540
Papers: Single-cell analysis reveals congruence between kidney organoids and human fetal kidney. Genome medicine 2019 (PMID 30674341) | SARS-CoV-2 infects the human kidney and drives fibrosis in kidney organoids. Cell stem cell 2022 (PMID 35032430)
Tissue: Kidney
Condition: normal

Marker genes (7):
- CRABP1 (cellular retinoic acid binding protein 1): experiment (PMID 35032430)
- ELAVL3 (ELAV like RNA binding protein 3): experiment (PMID 30674341)
- ELAVL4 (ELAV like RNA binding protein 4): experiment (PMID 30674341)
- MSX1 (msh homeobox 1): experiment (PMID 35032430)
- NCAM1 (neural cell adhesion molecule 1): experiment (PMID 30674341)
- NEUROD1 (neuronal differentiation 1): experiment (PMID 35032430)
- STMN2 (stathmin 2): experiment (PMID 35032430)
